Organism: Homo sapiens
Source: Alliance of Genome Resources disease annotations
Evidence codes: IEA electronic annotation

Associated genes (4):
- ATP13A2 (ATPase cation transporting 13A2): implicated via orthology, IEA based on YPK9 (Sce)
- ATP13A3 (ATPase 13A3): implicated via orthology, IEA based on YPK9 (Sce)
- ATP13A4 (ATPase 13A4): implicated via orthology, IEA based on YPK9 (Sce)
- ATP13A5 (ATPase 13A5): implicated via orthology, IEA based on YPK9 (Sce)

Disease: juvenile-onset Parkinson's disease
An early-onset Parkinson's disease that is characterized by onset of motor symptoms prior to 21 years of age.
Identifier: DOID:0060893
Synonyms: juvenile-onset Parkinson disease
Parent terms: is a early-onset Parkinson's disease
